Organism: Homo sapiens
Source: Enrichr library DepMap CRISPR GeneDependency CellLines 2023
Set type: genes whose CRISPR knockout reduces the fitness of a cancer cell line
Resource: https://depmap.org/

Genes (475):
SEPHS2, MRPS6, SETDB1, VOPP1, DLST, SYNCRIP, INS, COASY, STAG2, STN1, UBE2K, RPL13A, NSMCE2, SOS1, MORC2, LIAS, WDR70, CDC42SE1, GGNBP2, ALG10B, ATRX, DOLPP1, RPL7L1, STRIP1, EARS2,
CCDC88B, MED19, TXK, EPOP, KIAA1328, DRAP1, NSUN4, DHX29, SINHCAF, STARD7, MPHOSPH8, GRK2, OLFML3, PCNX3, WDR73, SPRR1B, RIPK3, TIMM8A, SLC4A5, LCE2C, BRAT1, IER3IP1, CTTN, MRPL23, RPL21,
ATP6V0E1, H1-2, POC1A, RELA, COG7, TM7SF2, DNAJB6, TMEM127, MS4A15, MED7, FBXO11, RSRC2, USE1, LCMT1, ANKRD49, UBA5, PDPR, MED23, CNIH2, NUP58, ZW10, H3C11, TXNRD1, EDF1, MARK2,
WDR26, STT3A, WWTR1, CHKA, DPM2, EHMT2, PGM3, MRPL12, SIPA1, ASNS, EDC4, ITGB1, SNRPD3, USP18, RNASEH2A, ATP23, UBE2H, CWH43, FGF19, LGALS9, RANBP1, CXCL2, TRIM46, GATAD2A, CCDC28A,
KRTAP5-1, XRCC1, RBM18, TBL1XR1, MED10, KMT2D, ESRRA, TAF6L, TASOR2, KRTAP21-1, NRDC, MBTPS2, CNOT7, CASC3, ELOF1, RARS2, UBE2S, RNF181, LENG8, PITRM1, CARM1, TMEM165, HSD17B12, MED24, SSR2,
TIMM50, PC, RASGRP2, HSD17B10, PTMS, PTPN20, PI4KB, FASN, PKN2, FCHO2, FAAP100, PSTK, ARHGAP11A, PYURF, TSEN34, BRMS1, CPAMD8, FAF2, CBLL1, UQCC3, CAD, KRTAP5-9, SSBP1, FOSL1, HNRNPA2B1,
OTUB1, HSPA14, UNC50, GPI, JMJD6, VPS37C, VPS45, KCNK7, KIF22, ZNRD2, MAEA, NACA2, SMS, SMG1, LCN6, AMBRA1, PPHLN1, SELENOT, OR4D2, FANCM, EFR3A, HNRNPF, RGP1, TUBE1, JUNB,
FAM229A, MCPH1, EGFR, DCPS, CEPT1, UBE3D, RNF168, NOSIP, H2BC3, RRN3, STAMBP, ERBB3, DAXX, VPS26A, YJEFN3, CDK8, CAND1, INTS4, HSF1, POT1, MYBL2, INTS14, TEFM, LENG1, BLM,
TP63, MRPS35, ESCO2, CLCC1, MAP4K2, NAA40, UFM1, NCOA4, ZC3HC1, PDCD6IP, PPP5C, TM2D2, GALE, EEF1A1, ZFP36L1, NDUFA13, THRAP3, C19orf25, TTC9C, MRPS25, MRE11, PITPNM1, DDX19A, BOLA3, BRD7,
PARS2, LARS2, SLC35A2, RNF40, NFRKB, RAB6A, NR2C2AP, GOLT1B, WDR36, PNRC2, TPRKB, NSMCE1, TEC, TOX4, STEEP1, LUC7L2, NKAPD1, TBC1D10C, PSMF1, SLC25A5, CHCHD3, SUZ12, UAP1, METTL1, NPM1,
DPM1, MRPL28, VPS4B, LRRN4CL, ALG6, ACTR5, ZNF593, KLF5, TWNK, SEPTIN2, VTI1B, DPM3, LRRC37A3, NXT1, TFAP4, PMM2, SPAG5, KIAA2013, TIMM17A, ZRANB2, RNASEH2C, RTRAF, TNPO1, SOCS3, COIL,
GOLGA8N, TUBB4B, RMI2, HUS1, SLC29A2, NAA35, GAB1, RPS2, PYGM, LARP7, RPL36A, ORC3, ARID2, RPS10, UGP2, ATMIN, LSM12, PHF12, CYB5B, KRT8, DHCR7, VPS54, CCDC12, RPL23A, RPL22L1,
RNF123, PIGH, SRD5A3, RCOR2, SLC35C1, INTS13, UGCG, PRRC2A, SLC35A3, GZMH, TRIM28, ZNF143, KNTC1, ALG8, B3GNT5, STX4, SLC22A25, SNX15, RBM10, RPL6, CSDE1, ENO1, MARCHF5, ADAM11, MAP3K11,
TAF13, RALGAPA1, TMEM167A, RRAGC, GMDS, PRKRIP1, XYLT2, ADAT2, RPSA, MRPS26, YIPF5, PACS1, P2RX3, ALX3, H3-4, VPS52, ARHGEF7, PRDX2, RHOA, FAM89B, BNIP2, PAK2, GRHL2, MED25, RSAD1,
DCP2, CTC1, MATN1, UCHL5, SYNPO2L, H3C4, UBE2T, FCGR1A, H3-3B, H2AC8, MRPS27, MUC20, ABRAXAS1, SLC2A1, TMEM150C, ACACA, ADAT3, SCYL1, GRAP, RPRD1B, SDHAF2, BIRC2, HJV, TOR2A, OST4,
ERBB2, GANAB, RAB34, TWF1, FLII, KATNB1, NDUFB5, CIRSR, RPL15, MT2A, BRAP, CAPRIN1, C1D, DDA1, AARS2, UBR5, UFL1, YWHAZ, QRSL1, NDUFB1, XXYLT1, UBE2V1, NPAS4, DHX35, VDAC2,
ANKRD17, ISCA1, HNRNPD, POLR1G, SNRPA, RNASEK, RBM4B, HEXIM1, CRYGD, EMC1, COG4, YTHDF2, STUB1, C9orf78, KRTAP5-3, CARMIL3, STXBP3, RPL35A, TEN1, CCNC, AQP7, ISYNA1, MEN1, TSGA10IP, FAM120A,
SPINT1, YME1L1, KRTAP9-3, HNRNPA1L2, IRF2, THOC6, OTUD5, RCC1L, C17orf58, METTL15, TIPARP, TBX10, SAP130, TNFSF10, AIFM1, FADD, HSPA13, KDM8, CIAO2A, PPA2, CNOT9, PXN, PPP2R2A, TRIP13, TXNDC17,
CTDNEP1, FGFR1OP2, CDK6, SPTSSA, MUS81, UFC1, SLC25A52, MTA2, H2AC7, LCE1F, SLC35B2, B3GAT3, TSR3, RAB10, TRAF2, NASP, MTIF2, EHBP1L1, RPRD2, YIF1A, RIF1, EIF4E2, TM2D3, BAD, AK2

Set: BICR 22
